Organism: Mus musculus
Source: Gene Ontology annotations
Aspect: molecular function
Evidence codes: IBA biological aspect of ancestor; IEA electronic annotation; ISO sequence orthology; ISS sequence or structural similarity

Genes annotated directly (1):
- Crppa (CDP-L-ribitol pyrophosphorylase A): enables, IEA; ISS; IBA; ISO

GO term: D-ribitol-5-phosphate cytidylyltransferase activity
Catalysis of the reaction: D-ribitol 5-phosphate + CTP = CDP-ribitol + diphosphate.
Identifier: GO:0047349
Synonyms: CTP:D-ribitol-5-phosphate cytidylyltransferase activity
Parent terms: is a cytidylyltransferase activity
